positive regulation of anaphase-promoting complex-dependent catabolic process
Xenopus tropicalis, Gene Ontology annotations

Any process that activates or increases the frequency, rate or extent of anaphase-promoting complex-dependent catabolic process.

Identifier: GO:1905786
Parent terms: is a positive regulation of proteasomal ubiquitin-dependent protein catabolic process; is a regulation of anaphase-promoting complex-dependent catabolic process
Regulates: positively regulates anaphase-promoting complex-dependent catabolic process
Aspect: biological process
Evidence codes: IBA biological aspect of ancestor

Genes annotated directly (3):
- cdc20 (cell division cycle 20): involved in, IBA
- cdc20b (cell division cycle 20B): involved in, IBA
- fzr1 (fizzy/cell division cycle 20 related 1): involved in, IBA
